Curated Gene Ontology annotations of one organism
Evidence codes: EXP inferred from experiment

arsenite methyltransferase activity (molecular function, GO:0030791)
- arsM (Arsenite methyltransferase): enables, EXP PMID:25790486

Organism: Clostridium sp.
